# PD227504

Organism: Homo sapiens
Source: Probes & Drugs

Targets (4):
- SMN1 (survival of motor neuron 1, telomeric): biochemical pActivity 4.75
- TP53 (tumor protein p53): biochemical pActivity 4.8
- AMPC: biochemical pActivity 5.75
- TGR: biochemical pActivity 4.95
